Organism: Mus musculus
Source: miEAA, miRTarBase mature

microRNAs (22):
mmu-miR-339-5p, mmu-miR-3087-3p, mmu-miR-1896, mmu-miR-139-5p, mmu-miR-504-5p, mmu-miR-1199-5p, mmu-miR-431-5p, mmu-miR-693-5p, mmu-miR-665-3p, mmu-miR-1933-5p, mmu-miR-10a-5p, mmu-miR-5113, mmu-miR-1195, mmu-miR-3470b, mmu-miR-669e-5p, mmu-miR-694, mmu-miR-5135, mmu-miR-3059-5p, mmu-miR-216b-5p, mmu-miR-3089-5p, mmu-miR-1912-3p, mmu-miR-10b-5p

microRNA set: Gng2
